Relations of Homo sapiens LARP4 in curated interaction databases, through Pathway Commons

LARP4 interacts with ACE2 (BioGRID) [PMID 36057605]; AGO2 (BioGRID) [PMID 35831314]; AKAP1 (IntAct/BioGRID) [PMID 26496610, 32877691, 34079125]; ANKRD17 (BioGRID) [PMID 29395067]; APEX1 (BioGRID) [PMID 28986522]; APOBEC3B (BioGRID) [PMID 34004371]; APOBEC3D (BioGRID) [PMID 33961781]; APP (BioGRID) [PMID 21832049]; ATXN2 (BioGRID) [PMID 29395067, 35831314]; BCAS2 (BioGRID) [PMID 34133714]; BHLHE40 (IntAct/BioGRID) [PMID 25416956]; BMI1 (IntAct) [PMID 34316702]; BPNT1 (BioGRID) [PMID 35271311]; CALR (BioGRID) [PMID 35831314]; CAPRIN1 (BioGRID) [PMID 29395067]; CCL3 (BioGRID) [PMID 33961781]; CCNF (BioGRID) [PMID 33729478, 36114006]; CDK9 (BioGRID) [PMID 26209609]; CELF1 (BioGRID) [PMID 29395067]; CEP135 (IntAct) [PMID 35709258]; CFTR (IntAct) [PMID 36012204]; CGAS (BioGRID) [PMID 30471916]; COPS6 (IntAct/BioGRID) [PMID 21145461]; CPEB1 (IntAct/BioGRID) [PMID 35140242]; CRX (IntAct/BioGRID) [PMID 25416956, 31515488].
LARP4 interacts with CSDE1 (BioGRID) [PMID 29395067]; CUL3 (IntAct/BioGRID) [PMID 21145461]; DAZL (BioGRID) [PMID 29395067]; DDRGK1 (BioGRID) [PMID 32807901]; DDX3X (BioGRID) [PMID 29395067, 35831314]; DDX6 (IntAct) [PMID 26184334]; DRG1 (BioGRID) [PMID 35831314]; DYRK2 (IntAct/BioGRID) [PMID 32707033]; EFTUD2 (BioGRID) [PMID 28515276]; EGFR (BioGRID) [PMID 24797263]; EIF2D (BioGRID) [PMID 35831314]; EIF4G1 (BioGRID) [PMID 35831314]; ELAVL1 (BioGRID) [PMID 19322201]; EP300 (BioGRID) [PMID 33742100]; ESR1 (IntAct) [PMID 21182205]; ETV6 (BioGRID) [PMID 32296183]; EXD2 (BioGRID) [PMID 32877691]; EXOSC7 (BioGRID) [PMID 34133714]; FAM120C (BioGRID) [PMID 29395067]; FBL (BioGRID) [PMID 34079125]; FBXO10 (BioGRID) [PMID 33961781]; FBXW8 (BioGRID) [PMID 31343991]; FKBP8 (BioGRID) [PMID 32877691]; FMR1 (BioGRID) [PMID 29395067]; FNDC3B (BioGRID) [PMID 34133714].
LARP4 interacts with FOXP1 (BioGRID) [PMID 32296183]; FXR1 (BioGRID) [PMID 29395067]; FZR1 (BioGRID) [PMID 33306668]; G3BP1 (BioGRID) [PMID 26777405, 29395067]; G3BP2 (BioGRID) [PMID 35271311]; GLDC (BioGRID) [PMID 34244482]; GSPT2 (BioGRID) [PMID 33961781]; HBP1 (BioGRID) [PMID 29911972]; HDLBP (BioGRID) [PMID 36244648]; HECTD1 (BioGRID) [PMID 29511261]; HELZ (BioGRID) [PMID 29395067]; HNF4A (BIND) [PMID 14988562]; HNRNPH1 (BioGRID) [PMID 26760575]; HNRNPK (BioGRID) [PMID 34133714]; HNRNPL (BioGRID) [PMID 28611215]; HULC (BioGRID) [PMID 32572027]; IFI16 (BioGRID) [PMID 25665578]; IGF2BP1 (BioGRID) [PMID 29395067]; IGF2BP2 (BioGRID) [PMID 29395067]; INS (BioGRID) [PMID 32457219]; JAK3 (IntAct/BioGRID) [PMID 32707033]; JUN (IntAct) [PMID 25609649]; KAT5 (BioGRID) [PMID 34133714]; KCNK3 (IntAct) [PMID 36012204]; KIF14 (BioGRID) [PMID 31586073].
LARP4 interacts with KIF23 (BioGRID) [PMID 31586073]; LARP1 (BioGRID) [PMID 35831314]; LARP4B (BioGRID) [PMID 29395067, 33961781]; LENG1 (BioGRID) [PMID 34133714]; LIN28A (IntAct/BioGRID) [PMID 24778252, 33961781, 34816099]; LIN28B (BioGRID) [PMID 24778252, 33961781]; LRRC59 (BioGRID) [PMID 32788342]; LRRK2 (IntAct/BioGRID) [PMID 29513927, 31046837]; LSM5 (BioGRID) [PMID 34133714]; MAPRE1 (BioGRID) [PMID 35271311]; MARCHF5 (BioGRID) [PMID 32877691]; MAST1 (IntAct/BioGRID) [PMID 32707033]; MCTS1 (BioGRID) [PMID 35831314]; MEX3B (BioGRID) [PMID 29395067]; MFN2 (BioGRID) [PMID 32877691]; MGST3 (IntAct/BioGRID) [PMID 29568061]; MKRN2 (BioGRID) [PMID 29395067]; MNDA (IntAct/BioGRID) [PMID 25665578]; MOV10 (BioGRID) [PMID 29395067]; MPG (BioGRID) [PMID 23537643]; MTCH1 (BioGRID) [PMID 32877691]; MTCH2 (BioGRID) [PMID 32877691]; MYC (BioGRID) [PMID 29467282, 35013218]; MYCN (BioGRID) [PMID 35013218]; MYO1C (IntAct/BioGRID) [PMID 26496610].
LARP4 interacts with NAA35 (BioGRID) [PMID 35831314]; NBEAL2 (IntAct) [PMID 29187380]; NBR1 (BioGRID) [PMID 33545068]; NCBP1 (IntAct) [PMID 32960270]; NCBP3 (IntAct) [PMID 32960270]; NFX1 (BioGRID) [PMID 31059266]; NPM1 (IntAct/BioGRID) [PMID 26496610, 30021884, 35271311]; NTRK1 (BioGRID) [PMID 25921289]; NUP35 (BioGRID) [PMID 32344865]; OBSL1 (BioGRID) [PMID 31343991]; OCIAD1 (BioGRID) [PMID 32877691]; OMP (BioGRID) [PMID 33961781]; PABPC1 (BioGRID) [PMID 29395067]; PABPC5 (BioGRID) [PMID 33961781]; PAIP1 (BioGRID) [PMID 29395067, 33961781]; PAIP2 (BioGRID) [PMID 29395067]; PAX5 (IntAct/BioGRID) [PMID 32296183]; PAX6 (IntAct/BioGRID) [PMID 32296183]; PCM1 (BioGRID) [PMID 34133714]; PFDN1 (BioGRID) [PMID 33961781]; PFDN2 (BioGRID) [PMID 33961781]; PFDN5 (IntAct/BioGRID) [PMID 32296183]; PLEKHA4 (BioGRID) [PMID 31091453]; PLK3 (IntAct/BioGRID) [PMID 32707033]; PML (BioGRID) [PMID 34795231].
LARP4 interacts with POU6F2 (IntAct/BioGRID) [PMID 32296183]; PRC1 (BioGRID) [PMID 34133714]; PRKN (BioGRID) [PMID 35256949, 35987950]; PRMT1 (BioGRID) [PMID 34728620]; PRPF39 (BioGRID) [PMID 34133714]; PRPF6 (BioGRID) [PMID 34133714]; PRR3 (BioGRID) [PMID 33961781]; PSMA6 (BioGRID) [PMID 35831314]; PSPC1 (BioGRID) [PMID 35271311]; PTPN1 (BioGRID) [PMID 32877691]; PUM1 (BioGRID) [PMID 29395067]; RACK1 (IntAct/BioGRID) [PMID 26186194, 28514442, 33961781, 35271311]; RAF1 (IntAct/BioGRID) [PMID 36244648, 37045861]; RARA (BioGRID) [PMID 26496610, 30021884, 35271311]; RBM39 (BioGRID) [PMID 28302793]; RBM42 (BioGRID) [PMID 35271311]; RBM47 (BioGRID) [PMID 29395067, 33961781]; RBM8A (BioGRID) [PMID 35271311]; RBMS1 (BioGRID) [PMID 29395067]; RBMS2 (BioGRID) [PMID 33961781]; RC3H1 (BioGRID) [PMID 30209976]; RC3H2 (BioGRID) [PMID 30209976]; RECQL4 (BioGRID) [PMID 29229926]; RET (BioGRID) [PMID 34133714]; RHOT2 (BioGRID) [PMID 32877691].
LARP4 interacts with RMDN3 (BioGRID) [PMID 32877691]; RNF126 (BioGRID) [PMID 26508657]; RNF4 (BioGRID) [PMID 32521226]; RNF43 (BioGRID) [PMID 35676246]; RPL10 (IntAct/BioGRID) [PMID 26496610]; RPL5 (BioGRID) [PMID 35271311]; RPS10 (BioGRID) [PMID 35831314]; RPS12 (BioGRID) [PMID 35831314]; RPS14 (BioGRID) [PMID 35831314]; RPS16 (BioGRID) [PMID 35271311]; RPS19 (BioGRID) [PMID 35831314]; RPS2 (BioGRID) [PMID 35831314]; RPS20 (BioGRID) [PMID 34079125, 35831314]; RPS21 (BioGRID) [PMID 35831314]; RPS27 (BioGRID) [PMID 35831314]; RPS28 (BioGRID) [PMID 35831314]; RPS3 (BioGRID) [PMID 35831314]; RPS3A (BioGRID) [PMID 35831314]; RPS7 (BioGRID) [PMID 35831314]; RPSA (BioGRID) [PMID 35831314]; RYBP (IntAct) [PMID 34316702]; S100P (BioGRID) [PMID 33961781]; SCYL1 (IntAct/BioGRID) [PMID 32707033]; SERBP1 (BioGRID) [PMID 34079125]; SIRT6 (BioGRID) [PMID 34244565].
LARP4 interacts with SIRT7 (BioGRID) [PMID 22586326]; SLC16A11 (IntAct) [PMID 28666119]; SMAP2 (BioGRID) [PMID 29395067]; SNRNP70 (BioGRID) [PMID 29802200]; SPRTN (BioGRID) [PMID 33567341]; SRC (IntAct/BioGRID) [PMID 31980649]; SRP19 (BioGRID) [PMID 35271311]; SRP9 (BioGRID) [PMID 35271311]; SRSF1 (BioGRID) [PMID 33961781]; SRSF3 (BioGRID) [PMID 33961781]; STAU1 (BioGRID) [PMID 36232890]; SYNCRIP (BioGRID) [PMID 29395067]; TARDBP (BioGRID) [PMID 20020773]; TGM5 (IntAct/BioGRID) [PMID 32296183]; TOMM20 (IntAct/BioGRID) [PMID 29568061]; TOMM22 (IntAct/BioGRID) [PMID 29568061]; TOP3B (BioGRID) [PMID 29395067, 34709727]; TPST2 (BioGRID) [PMID 33961781]; TRIM14 (BioGRID) [PMID 29053956]; TRIM31 (BioGRID) [PMID 34650049]; TRIM33 (BioGRID) [PMID 36261009]; TRIM67 (BioGRID) [PMID 36215168]; TXNL4A (BioGRID) [PMID 34133714]; UBAP2L (BioGRID) [PMID 29395067]; USP10 (BioGRID) [PMID 29395067].
LARP4 interacts with WBP4 (BioGRID) [PMID 34133714]; WWP2 (BioGRID) [PMID 31048545]; YBX1 (IntAct) [PMID 25497084]; YBX2 (BioGRID) [PMID 33961781]; YPEL3 (BioGRID) [PMID 32296183]; YTHDF1 (BioGRID) [PMID 29395067]; YTHDF2 (BioGRID) [PMID 29395067]; YTHDF3 (BioGRID) [PMID 29395067, 34133714]; ZC3H7A (BioGRID) [PMID 30995489, 34133714]; ZC3HAV1 (BioGRID) [PMID 29395067]; ZNF346 (BioGRID) [PMID 33961781]; ZNF521 (BioGRID) [PMID 32296183]; ZNF830 (BioGRID) [PMID 34133714]; ZRANB1 (BioGRID) [PMID 35944360].